GO term: mitochondrion
Species: Danio rerio
Database: Gene Ontology annotations
Description: A semiautonomous, self replicating organelle that occurs in varying numbers, shapes, and sizes in the cytoplasm of virtually all eukaryotic cells. It is notably the site of tissue respiration.
Identifier: GO:0005739
Synonyms: mitochondria
Parent terms: is a intracellular membrane-bounded organelle; part of cytoplasm
Child terms with annotated genes: mitochondrial envelope (362); mitochondrial matrix (157); mitochondrial protein-containing complex (72)
Aspect: cellular component
Evidence codes: IBA biological aspect of ancestor; IDA direct assay; IEA electronic annotation; IMP mutant phenotype; ISS sequence or structural similarity

Genes annotated directly (28):
- aldh1l2 (aldehyde dehydrogenase 1 family, member L2): is active in, IBA | located in, ISS PMID:25549576
- badb (BCL2 associated agonist of cell death b): located in, IDA PMID:12727206
- bcl2l10 (BCL2 like 10): located in, IDA PMID:16282981
- bcl2l16 (BCL2 like 16): located in, IDA PMID:23942336
- chchd6a (coiled-coil-helix-coiled-coil-helix domain containing 6a): located in, IEA; ISS
- cox7a2l (cytochrome c oxidase subunit 7A2 like): is active in, IMP PMID:32496654
- fem1a (fem-1 homolog a): is active in, ISS | located in, ISS; IEA
- fundc1 (FUN14 domain containing 1): located in, IDA PMID:31827208
- glrx5 (glutaredoxin 5 homolog (S. cerevisiae)): located in, IDA PMID:16110529; IEA
- gtpbp3 (GTP binding protein 3, mitochondrial): is active in, IBA | located in, IDA PMID:27184967; ISS; IEA
- hars (histidyl-tRNA synthetase): is active in, IBA | located in, IDA PMID:28934368; IEA
- hsdl1 (hydroxysteroid dehydrogenase like 1): is active in, IBA | located in, IDA PMID:19026618; IEA
- lyrm2 (LYR motif containing 2): located in, IEA; ISS
- mavs (mitochondrial antiviral signaling protein): located in, IDA PMID:23091644; IEA
- mrps24 (mitochondrial ribosomal protein S24): located in, IEA; ISS
- opa3 (outer mitochondrial membrane lipid metabolism regulator OPA3): is active in, IBA | located in, IDA PMID:20627962; IEA
- osgepl1 (O-sialoglycoprotein endopeptidase-like 1): is active in, ISS; IBA | located in, IEA
- plaat1 (phospholipase A and acyltransferase 1): located in, IDA PMID:33854238
- ptcd2 (pentatricopeptide repeat domain 2): is active in, IBA | located in, IEA; ISS
- rhot1a (ras homolog family member T1a): located in, IDA PMID:26482085; IEA
- rhot2 (ras homolog family member T2): located in, IDA PMID:26482085; IEA
- sdhaf2 (succinate dehydrogenase complex assembly factor 2): is active in, IBA | located in, IEA; ISS
- sfxn4 (sideroflexin 4): located in, IDA PMID:24119684
- slc25a26 (solute carrier family 25 member 26): located in, IDA PMID:32335303; IEA
- slc25a39 (solute carrier family 25 member 39): is active in, IBA | located in, ISS PMID:19656490
- trmt2b (tRNA methyltransferase 2B): is active in, ISS | located in, ISS; IEA
- trnt1 (tRNA nucleotidyl transferase, CCA-adding, 1): is active in, ISS; IBA | located in, ISS; IEA
- uqcc6 (ubiquinol-cytochrome c reductase complex assembly factor 6): is active in, IBA | located in, IDA PMID:32161263

Genes annotated directly: is active in, IBA (196):
aars2, abat, acacb, acadsb, acsf3, acsl5, acss1, adck2, adprs, afg1la, afg1lb, agpat5, aifm1, ak2, akap10, arglu1a, arglu1b, atpsckmt, bada, bckdk, braf, cat, ccdc90b, chchd7, ckmt2a,
clpb, coa5, coa8, coq10a, coq10b, coq4, coq6, cox10, cox20, cox8a, cox8b, coxfa4b, coxfa4l3, cpt1aa, cpt1b, cpt2, cyb5r2, cyp27a1.1, cyp27a1.4, cyp27a2, cyp27a3, cyp27c1, dars2, decr1, dguok,
dtymk, echs1, eci1, elac2, fam162a, flvcr1, fpgs, gcat, gk5, got2a, gpam, gpx1a, gpx1b, gramd4a, gramd4b, gtpbp10, gtpbp8, hagh, hdhd5, heatr1, htra2-10, htra2-7, ide, kyat1, kyat3.1,
kyat3.2, kynu, l2hgdh, ldha, ldhba, ldhbb, letm1, lrpprc, maoa, mccc1, mcur1, me2, mettl9, mgst1.2, mix23, mmadhcb, mpv17, mpv17l, mpv17l2, mrpl58, msto1, mt-co3, mterf4, mtfp1, mtg1,
mtg2, mthfd2l, mthfs, mtif3, mto1, mtres1, mul3, ndufa4l2a, ndufa9a, ndufaf2, ndufaf4, ndufaf6, ndufs4, nipsnap1, nipsnap3a, nlrx1, nmnat3, nocta, noctb, nudt9, oat, ogdhl, oxsm, pcxa, pcxb,
pde12, pdhx, pdk1, pdk3a, pdpr, pgam5, pnkd, pnpo, ppa2, pptc7a, prickle3, prodh2, rab11fip5a, rab11fip5b, rab38c, raf1a, raf1b, rexo2, rfk, rmdn3, rsad2, sdha, sdhaf4, si:ch211-153b23.3, si:ch211-153b23.4,
si:ch211-198n5.11, si:ch73-141c7.1, si:dkey-10b15.8, si:dkey-238o13.4, si:dkey-33c12.12, si:dkey-82o10.4, si:dkey-84o3.7, si:dkey-85n7.8, slc25a15b, slc25a1a, slc25a1b, slc25a23b, slc25a25a, slc25a25b, slc25a33, slc25a36a, slc25a36b, slc25a38a, slc25a38b, slc25a40, slc25a42, slc25a43, slc25a51b, snpha, snphb,
sod1, sphkap, suox, tamm41, tcaim, tgm2l, tgm5l, timmdc1, tmem126a, tmem65, tmlhe, tomm34, triap1, trmt61b, txnrd3, xaf1, yars2, yjefn3, zgc:110319, zgc:152986, zgc:153031

Genes annotated directly: is active in, IBA | located in, ISS; IEA (27):
- mtfr1 (mitochondrial fission regulator 1)
- abhd11 (abhydrolase domain containing 11)
- fdx2 (ferredoxin 2)
- lipt2 (lipoyl(octanoyl) transferase 2)
- mrpl14 (mitochondrial ribosomal protein L14)
- isca1 (iron-sulfur cluster assembly 1)
- acat1 (acetyl-CoA acetyltransferase 1)
- nme6 (NME/NM23 nucleoside diphosphate kinase 6)
- nxnl1 (nucleoredoxin like 1)
- hoga1 (4-hydroxy-2-oxoglutarate aldolase 1)
- wdr81 (WD repeat domain 81)
- ldhd (lactate dehydrogenase D)
- hsdl2 (hydroxysteroid dehydrogenase like 2)
- metap1d (methionyl aminopeptidase type 1D (mitochondrial))
- mrpl24 (mitochondrial ribosomal protein L24)
- ndufaf5 (NADH:ubiquinone oxidoreductase complex assembly factor 5)
- aldh5a1 (aldehyde dehydrogenase 5 family, member A1 (succinate-semialdehyde dehydrogenase))
- mtrfr (mitochondrial translation release factor in rescue)
- ndufaf7 (NADH:ubiquinone oxidoreductase complex assembly factor 7)
- mecr (mitochondrial trans-2-enoyl-CoA reductase)
- tsfm (Ts translation elongation factor, mitochondrial)
- park7 (parkinson protein 7)
- sarm1 (sterile alpha and TIR motif containing 1)
- fh (fumarate hydratase)
- mrps10 (mitochondrial ribosomal protein S10)
- sirt5 (sirtuin 5)
- ecsit (ECSIT signaling integrator)

Genes annotated directly: located in, IEA (174):
aass, abl1, acbd3, acot13, acot9.2, acsf2, ak3, akap1a, akap1b, aldh18a1, apex1, apooa, atp23, atp5f1c, atp5f1e, bcat2, bcs1l, bnip3, bnip4, card19, cars2, chchd3a, chchd3b, chchd4a, chchd6b,
clpxa, clpxb, cmc4, cnp, cps1, ddit4, ddx21, dhtkd1, dhx32a, dhx32b, dhx36, dmgdh, dna2, echdc2, erbb4a, etnppl, fastk, fastkd1, fastkd2, fastkd3, fastkd5, fen1, fis1, fxn, gadd45gip1,
gars1, gck, gfm2, gldc, glrx2, gpd2, gsr, hap1, htra2-15, huwe1, im:6906574, immp1l, iscub, jtb, kansl2, kat8, kgd4, letm2, lig3, lonp1, ltap1, lyrm1, lyrm7, lyrm9, mars2,
mbtps1, mgarpa, mgarpb, mipepa, mipepb, mrm2, mrpl1, mrpl12, mrpl16, mrpl2, mrpl3, mrpl32, mrpl37, mrpl42, mrpl44, mrpl47, mrpl49, mrpl52, mrpl57, mrps12, mrps18a, mrps26, mrps31, mrps34, mrs2,
msrb2, mthfd1l, mtus1a, mutyh, ndufc1, ndufs8b, ndufv3, neurl4, nfu1, nthl1, ogdha, ogg1, oxr1a, oxr1b, pdha1a, pdha1b, pdp2, pdzd8, pet100, phb1, phb2a, pif1, pisd, polrmt, ppm1ka,
prkacaa, prodha, prodhb, prorp, pycr1a, pycr1b, rab5if, rap1gds1, rrm1, rsad1, s100a1, sardh, sars2, sco2, sdhaf1, sdhc, sdhda, sdhdb, serac1, si:ch211-214j24.15, si:ch73-106k19.2, si:dkey-110g7.8, si:dkey-191g9.5, si:dkey-21e13.3, si:dkey-251i10.1,
si:dkey-76k16.6, slc25a17l, slc25a29, slc25a44a, smdt1a, smdt1b, star, star2, stard7, stub1, suclg2, sugct, taco1, tardbpa, tdrkh, tfb1m, tgm8, trak2, ungb, uqcr11, uri1, wdr26a, yrdc, zgc:110269

Genes annotated directly: is active in, IBA | located in, ISS (8):
- dnm1l (dynamin 1L)
- tmem186 (transmembrane protein 186)
- abcb8 (ATP binding cassette subfamily B member 8)
- alas2 (5'-aminolevulinate synthase 2)
- slc25a24 (solute carrier family 25 member 24)
- slc25a48 (solute carrier family 25 member 48)
- tmem223 (transmembrane protein 223)
- nipsnap2 (nipsnap homolog 2)

Genes annotated directly: located in, ISS; IEA (35):
- adss2 (adenylosuccinate synthase 2)
- agtpbp1 (ATP/GTP binding carboxypeptidase 1)
- aldh7a1 (aldehyde dehydrogenase 7 family, member A1)
- ambra1a (autophagy and beclin 1 regulator 1a)
- ambra1b (autophagy and beclin 1 regulator 1b)
- asah2 (N-acylsphingosine amidohydrolase 2)
- atg4b (autophagy related 4B, cysteine peptidase)
- iba57 (iron-sulfur cluster assembly factor IBA57)
- kank2 (KN motif and ankyrin repeat domains 2)
- kansl3 (KAT8 regulatory NSL complex subunit 3)
- mrm3a (mitochondrial rRNA methyltransferase 3a)
- mrm3b (mitochondrial rRNA methyltransferase 3b)
- mrpl10 (mitochondrial ribosomal protein L10)
- mrpl15 (mitochondrial ribosomal protein L15)
- mrpl23 (mitochondrial ribosomal protein L23)
- mrpl36 (mitochondrial ribosomal protein L36)
- mrpl4 (mitochondrial ribosomal protein L4)
- mrpl41 (mitochondrial ribosomal protein L41)
- mrpl51 (mitochondrial ribosomal protein L51)
- mrpl54 (mitochondrial ribosomal protein L54)
- mrps15 (mitochondrial ribosomal protein S15)
- mrps35 (mitochondrial ribosomal protein S35)
- mrps7 (mitochondrial ribosomal protein S7)
- mtx3 (metaxin 3)
- pi4k2a (phosphatidylinositol 4-kinase type 2 alpha)
- selenoo1 (selenoprotein O1)
- slc30a7 (solute carrier family 30 member 7)
- slc39a9 (solute carrier family 39 member 9)
- ssbp1 (single-stranded DNA binding protein 1)
- tigara (TP53 induced glycolysis regulatory phosphatase a)
- tigarb (TP53 induced glycolysis regulatory phosphatase b)
- uqcc2 (ubiquinol-cytochrome c reductase complex assembly factor 2)
- vwa8 (von Willebrand factor A domain containing 8)
- wwox (WW domain containing oxidoreductase)
- zgc:112052 (zgc:112052)

Genes annotated directly: located in, ISS (13):
- romo1 (reactive oxygen species modulator 1)
- nsun3 (NOP2/Sun RNA methyltransferase 3)
- supv3l1 (SUV3-like helicase)
- tafazzin (tafazzin, phospholipid-lysophospholipid transacylase)
- tp53 (tumor protein p53)
- psen1 (presenilin 1)
- aspnat (aspartate N-acetyltransferase)
- usp30 (ubiquitin specific peptidase 30)
- spata18 (spermatogenesis associated 18)
- mief1 (mitochondrial elongation factor 1)
- gja1b (gap junction protein alpha 1b)
- coq8aa (coenzyme Q8A, genome duplicate a)
- qtrt2 (queuine tRNA-ribosyltransferase accessory subunit 2)

Genes annotated directly: is active in, IBA | located in, IEA (70):
gatc echdc3 bco2a trit1 gfm1 ppm1kb hccsa.1 abhd10a mrpl33 bri3bp fdxr lyrm5a phb2b fdx1 gpx4b mtrf1l fdx1b lyrm4b hccsa.2 malsu1 atp5if1b uqcrc2a acot9.1 cmpk2 gpx4a
abhd10b casp8ap2 hscb acadm ears2 slc25a47a trmt10c cmc2 atp5if1a mcat gls2a acod1 otc lyrm5b atpaf1 ogdhb qrsl1 auh coa6 twnk letmd1 hibch lias mtfr2 naxe
nadk2 slc25a47b trmu d2hgdh ndufaf8 rnaseh1 lyrm4a ndufab1b trak1a mrpl45 glsb mrps23 glsa sdhaf3 isca2 tk2 cmc1 pgs1 diablob idh3g

Further genes annotated to more specific terms (252):
aadat, abcb10, abcb6a, abcb6b, abcb7, abhd6a, abhd6b, acot11a, acot11b, acss3, afg3l1, agk, aifm2, aldh4a1, angel1, angel2, arl2bp, armc10, armc1l, atad1a, atad1b, atp5mf, atp5mk, bcl2b, becn1,
bida, boka, c1qbp, cbr4, cep89, chdh, ciapin1, cibar1, cisd2, coa1, coa3a, coa3b, coa4, coa7, coq5, coq8ab, coq8b, cox14, cox15, cox18, cox4i1l, cox5ab, cox5bb, cox6a1, cox6c,
cox7a1, cox7a2b, cpt1ab, cs, cycsb, cyp11a1.2, cyp11c1, cyp2u1, dglucy, dhx30, dlc1, dnajc11b, dnajc15, dnajc19, eral1, etfbkmt, fastkd4, fdxacb1, flad1, flvcr2a, flvcr2b, gatm, gcdhb, gdap1l1, glyctk,
gper1, grpel2, guf1, hkdc1, hsd3b1, iars2, ifi27.2, ifi27.3, ifi27.4, ifi27.6, ifi27.7, ifi27.8, immp2l, iscua, kif28, kmo, lactb2, lpin1b, mapkap1, marc1, marchf5l, mcu, mettl15, mettl17, mffa,
mffb, mfn1a, mfn1b, mfn2, micos13, micu1, micu2, micu3a, micu3b, mief2, miga1, miga2, mims1a, mims1b, mocs1, mpc1, mpc2a, mrpl34, mrpl55, mt-atp8, mt-co1, mt-nd1, mt-nd2, mt-nd3, mt-nd4,
mt-nd5, mtor, nags, ndufa1, ndufa3, ndufaf3, ndufb11, ndufb5, ndufs2, ngb, nme3, nme4, nnt, nnt2, nrd1a, nrd1b, nudt1, oma1, opa1, oxa1l, pam16, parla, parlb, pde2a, pdk2a,
pi4kb, pitrm1, pld6, plekhn1, pln1, pln2, polg, ppox, prelid3a, primpol, prkcaa, ptpmt1, pusl1, pyroxd2, qtrt1, rnf144b, rnf185, rpusd4, sco1, sdhb, sfxn2, sfxn5a, sfxn5b, sh3glb1a, sh3glb1b,
si:ch211-127i16.2, si:ch211-140m22.7, si:ch211-226l4.6, si:dkey-178e17.1, si:dkey-21c1.4, si:dkey-22n8.3, si:dkey-32e23.4, si:dkey-88p24.11, slc25a10a, slc25a13, slc25a14, slc25a18, slc25a22a, slc25a22b, slc25a23a, slc25a28, slc25a34, slc25a35, slc25a46, slc30a2, slc30a9, slc44a2, slmapa, smim20, smpd5,
spg7, src, stard13a, stard13b, stmp1, synj2bp, tap2a, tefm, them4, timcc, timm10, timm10b, timm13, timm17b, timm21, timm22, timm23a, timm50, timm8a, timm9, tmem11, tmem14ca, tmem160, tmem177, tmem70,
tmx1, tmx2a, tmx2b, tomm20b, tomm40, tomm5, tomm6, top3a, trmt5, trub2, ttc19, ubiad1, ucp2, uqcc3, uqcc4, uqcr10, uqcrq, vat1, vdac3, vps13a, vps13c, wars2, yme1l1a, yme1l1b, zdhhc8b,
zgc:172295, zgc:63569
